# Breech Presentation

Organism: Homo sapiens
Source: DisGeNET, all sources
Class: Pathologic Function

Score 0.1 to 0.3 (30):
ACTA1, COL1A1, COL1A2, DHCR7, DYNC1H1, SLC26A2, GALC, GNAS, H3-3A, HNRNPK, MYH3, NEB, OPA1, ORC1, PEX1, TPM2, TPM3, KLHL41, CRTAP, SHPK, MKS1, LMOD3, UBA5, TRIM8, MYPN,
TBCK, ANTXR2, KLHL40, KBTBD13, NPHP3-ACAD11

UMLS: C0006157
